# decreased systemic arterial blood pressure

Organism: Mus musculus (genes given as human orthologs)
Source: Harmonizome dataset MPO Gene-Phenotype Associations
Set type: phenotype
Association: gene-phenotype associations from phenotyping studies of knockout mice
Measurement: association by various assays depending on phenotype

Genes (82):
KLF3 ADIPOQ SLC12A3 CYBB GPSM1 VDR SLC9A3 EGLN3 PTGER2 NPR3 WRN ACTA2 NPAS2 GHR THRA HCRT KCNJ1 CLEC1B OXSR1 NOS1 PDC IGHMBP2 IRAG1 ACE2 ABCB10
STK39 ARSB AGTR1 ADH5 CALCB ACE DUSP1 CKM DRD3 FGF2 SPP1 MYH11 LEP ADORA3 WNK3 AVPR1A DNM1L VIM NOS2 EIF2B5 EPHX2 TNFRSF1B ZFP36 NOX1 NPR1
BMAL1 AGT CYP19A1 REN ADRA1B PTGER1 WNK4 RORA OXT PPARG ADRA1D RGS5 TRIB3 LEPR GNAS PPARA BSND PCSK1 ADRB2 DDC ARHGEF12 CKMT2 CYP11B1 SLC12A2 ADRA1A
GJA5 SLC12A1 IL10 TIMP3 WNK1 GLA ATP2A2

Link: http://www.informatics.jax.org/searches/Phat.cgi?id=MP:0002843
